Hyperinsulinism due to HNF1A deficiency
Homo sapiens, Orphanet rare diseases and associated genes

Hyperinsulinism due to HNF1A deficiency is a form of diazoxide-sensitive diffuse hyperinsulinism (DHI), characterized by transient or persistent hyperinsulinemic hypoglycemia (HH) in infancy that is responsive to diazoxide, evolving in to maturity-onset diabetes of the young subtype 1 (MODY-1) later in life.

Identifier: ORPHA:324575
Parent terms: is a Diazoxide-sensitive diffuse hyperinsulinism

Associated genes (1):
- HNF1A (HNF1 homeobox A): disease-causing germline mutation(s), PMID:22802087 PMID:25733449
